Organism: Caenorhabditis elegans
Source: WormEnrichr library Phenotypes WormBase 2018
Set type: genes associated with a phenotype

Genes (10):
M03B6.4 tba-1 syd-1 unc-7 rpm-1 ric-7 pst-1 unc-26 hlb-1 syd-2

Gene list: presynaptic region morphology variant WBPhenotype:0001321
